Organism: Mus musculus
Source: miEAA, GO Annotations indirect mature

microRNAs (65):
mmu-miR-105, mmu-miR-106a-5p, mmu-miR-1195, mmu-miR-124-3p, mmu-miR-129-5p, mmu-miR-132-3p, mmu-miR-135a-5p, mmu-miR-136-5p, mmu-miR-140-5p, mmu-miR-144-3p, mmu-miR-149-5p, mmu-miR-15a-5p, mmu-miR-16-5p, mmu-miR-17-5p, mmu-miR-181a-5p, mmu-miR-183-5p, mmu-miR-1894-5p, mmu-miR-1896, mmu-miR-1938, mmu-miR-19a-3p, mmu-miR-1a-3p, mmu-miR-200b-3p, mmu-miR-207, mmu-miR-20a-5p, mmu-miR-223-3p,
mmu-miR-26a-5p, mmu-miR-291a-3p, mmu-miR-294-3p, mmu-miR-295-3p, mmu-miR-297a-5p, mmu-miR-29a-3p, mmu-miR-301b-3p, mmu-miR-302a-3p, mmu-miR-302b-3p, mmu-miR-302d-3p, mmu-miR-3067-5p, mmu-miR-3089-5p, mmu-miR-30e-5p, mmu-miR-3110-5p, mmu-miR-324-3p, mmu-miR-33-3p, mmu-miR-33-5p, mmu-miR-340-5p, mmu-miR-342-3p, mmu-miR-343, mmu-miR-34a-5p, mmu-miR-365-3p, mmu-miR-377-3p, mmu-miR-381-3p, mmu-miR-425-5p,
mmu-miR-467b-5p, mmu-miR-467f, mmu-miR-5125, mmu-miR-539-3p, mmu-miR-541-5p, mmu-miR-546, mmu-miR-590-3p, mmu-miR-669b-5p, mmu-miR-669m-3p, mmu-miR-712-5p, mmu-miR-713, mmu-miR-758-3p, mmu-miR-7b-5p, mmu-miR-876-3p, mmu-miR-9-5p

microRNA set: apolipoprotein binding (GO:0034185)
